# blastula

Organism: Homo sapiens
Source: Harmonizome dataset TISSUES Text-mining Tissue Protein Expression Evidence Scores
Set type: tissue
Association: protein-tissue associations from automated text-mining of biomedical literature
Measurement: association by text-mining

The usually spherical structure produced by cleavage of a zygote, consisting of a single layer of cells (blastoderm) surrounding a fluid-filled cavity (blastocoele). (BRENDA Tissue and Enzyme Source Ontology, BTO_0000128)

Genes (2547):
CSH2 CSH1 HLA-G NANOG CDX2 POU5F1 F2R PSG9 POU5F1B ASCL2 FGF4 LGALS1 PGF GCM1 OTP BMP4 HLA-C TRO GATA6 FN1 ERVFRD-1 FLT1 ERVW-1 SOX2 ALPG
ALPP EOMES ALPL CTBS PAPPA CDH1 MMP9 MMP2 TGFB1 IGFBP1 IGF2 IGF1 SLC2A1 FUT4 HLA-A HLA-E IGF2R ALB DNMT3A KRT7 AFP KRT18 TROAP PLAC1 MNX1
UNK DNMT1 CDKN1C ELF5 BYSL GATA4 BAX STAT3 SOX17 HAND1 LGALS13 HLA-B KLF4 HBEGF IFI30 H3-3B H3-3A OTX2 H3-7 LEP INS TF CBARP HSD3B1 FGF1
PAEP ACTG1 TIMP1 GDF9 FASLG ACTB HSPA1B INHA HSD11B2 PRDM14 CHRD PLG CASP3 GNRH1 DNMT3B ESRRB PGR INSL4 NCAM1 CSF1R PRL PLAU TNF CGB8 GPI
CGB3 VEGFA TIMP2 FST FCGRT GJA1 ZAR1 TP53 DNTT CRIPTO NOG HPGD SMAD2 HSPA4 LIFR IL1B TSPO LNPEP ABCG2 ERV3-1 STOX1 NODAL ANXA5 TFAP2A FGF2
ETS2 HIF1A TPBG RAG2 PHLDA2 SLC38A2 EED SLC2A3 TFPI2 EGFR DSP NLRP7 CTSC IFNA1 HSPA1A MUC1 DNMT3L TGFB2 OXTR GATA2 IDO1 IL11 DNAH8 WNT3A PTGS2
SALL4 CRH CGB5 APOH PIGF GH1 PAPPA2 PTGES PCNA CD9 NR0B1 UNC79 FAM184B AQP3 CSF1 CSF2 PLCZ1 TFAP2C TAP1 SRY KLRD1 CGB7 ESX1 HLA-F HCG4P11
TIMP3 SLC2A8 IL6 H2AC20 BCL2L1 H2AC18 H2AC19 NOTCH1 FGFR2 TGFB3 GJB3 LEPR LAMA1 HDAC1 BMP15 NOS3 SLC2A12 B2M DKK1 DAB2 KISS1R FGF5 H2AZ1 STARD7 ACVR1B
HSD11B1 CD46 CYP19A1 GAPDH HTRA4 ZFY ESR1 SLC1A5 PPARG FTH1 TCF4 AKT1 HOXA10 ADAM12 FTL KISS1 FOXH1 PLIN2 KLRC1 TFRC IGF1R MTOR SLC38A1 NID1 EVL
BMP8B GH2 H4C3 H4C2 H4C1 H4C6 H4C5 H4C4 H4C12 H4C11 H4C9 H4C8 H4C15 H4C14 H4C13 AREG LVRN H4C16 HSD17B6 GRB10 KHDC3L NLRP5 LEFTY2 MMP14 FOXA2
DLX3 LILRB1 IGFBP3 SNRPN MMP3 F3 PEG3 FGFR1 UCN ZFP42 TEAD2 SERPINE1 HSPE1 PROK1 PGK1 FGF8 TJP1 DPPA3 LAMC1 PTHLH COLEC12 ANXA2 ATP1A4 SOX3 INSR
FAM3B IL1A SCGB1A1 GMNN SPINT1 MYOD1 SPP1 ZNF35 ADIPOR2 CGA LHCGR ITGB1 THBD ZSCAN4 TCL1A FOXD3 CCNB1 SEBOX ENDOU PZP SP1 CIITA MAPK3 RIPOR2 JUN
EZR CHRFAM7A GLB1 NOBOX HSD17B1 CEACAM1 DPPA2 ECM2 MMP1 LRRCC1 G6PD TERT LRP5 HAT1 H2BC26 KRT8 H2BC18 NPM2 H2BC9 H2BC5 CD44 H2BC1 SOD2 ERBB4 RLIM
LAMA2 ISM2 H2BC7 H2BC4 HTRA1 DMAP1 MCAM ABCB1 ENPEP SOX15 GJB5 BEX2 TEAD4 LEFTY1 MFSD2A ADIPOR1 HMX2 ZP2 EZH2 CDH5 LAMB2 SMARCA4 ADM CD4 GNLY
KDR ATP1A1 PRF1 DLX4 BCL2 ZP3 MACROH2A1 PSG1 ANGPT2 TFAM CRHR2 SHH FBXW8 MIB1 UTF1 RNF187 ACVR1C PEG10 CDH11 TBX6 IL11RA ID2 CTSS ATP5F1A PCDH12
LRP2 CD55 CCL14 CYP27B1 HNF4A PSG8 TINAGL1 TUBG2 ICAM1 ZFX HOXD1 LGALS3 CASP8 PSG5 ECM1 BMP1 LDHA SEC22A TM2D3 AKR1C3 ACP3 CTNNB1 SERPINH1 STS OOEP
CDK1 SLC7A1 PLET1 PARD6B NNAT ZCCHC13 CCN3 HSD17B1P1 PADI6 NES CDH2 RPS6 CD68 ACVR1 PTGER2 DSC2 NR3C1 IL2 H2AC17 H2AB1 H2AB2 ITGAV H2AZ2 H2AC11 IGFBP2
LDLR HDAC2 H1-8 PRDM1 DICER1 TXN MUC15 RRP7A SFMBT2 CXCL12 TLR4 DNAJC27 MAPK14 BTC FAAH DPPA4 CTNNA3 HOXB9 PROKR1 SLC2A5 ITGA1 PRSS8 SMAD4 RPL15 MET
SLC6A6 GATA3 SOX1 BEX1 HOXB7 CUL7 BIRC5 HAS2 PCSK4 FURIN TTR EREG IL10 NDN ACVR2A EIF4EBP1 FCGR1A EDN1 VWF CTSL HSP90AB1 STAR PSG3 PTGES3 SLC7A2
SLC2A4 HPSE H2AC14 H2AC7 ANGPT1 H2AC12 SMARCA5 H2AJ MSX1 LILRB2 MACROH2A2 HOOK1 CD59 STAT1 EIF1AX WNT11 MIR210 OTX1 JAG1 SUV39H1 PPARA VCAM1 CDX4 MYF5 ITGB5
STAU1 POFUT2 HDAC9 PTGS1 BMP2 ATP1B3 SLAIN1 C19orf33 H2AC8 H2AC4 FGF10 TET1 PPARD SLC7A5 ETS1 OCLN CRHR1 ITGA5 SIN3A RNASEH2A HBA1 LPAR1 OR1J2 TBP HK1
EEF1A1P6 CDK2 DPP4 IRF1 SLC13A4 OCM2 ITGA6 TBX3 OCM SDC2 AMOT S100G MMP26 HBA2 ZP4 AGTR2 AMOTL2 CTNNA1 DAZL MECOM TRIM40 SLC27A1 RB1 CGN GNRH2
DUSP9 DSC3 TFPI ACTC1 CDC42SE2 TTPA AKR1B1 SCARB1 MSX2 GBX1 EPHA1 CDC42SE1 KLF10 PRKAA1 TGFBR1 IMMP1L CBX5 MMP15 FOS BAHCC1 TNFAIP6 ATP11A C3 EIF1AY HPRT1
SETDB1 INHBA HOXC9 SOCS3 TLR2 PDGFRB MAPK1 SUZ12 TUBA4A CITED2 RPL7L1 ESR2 PKD2 POMC CD34 NOTCH2NLA IFNG CBR1 SP3 TRIM61 ANG NOTCH2 HMOX1 TET2 RBM19
RXFP1 LGALS7 MKI67 SETD1B FGL2 PCSK6 RASA1 DCN SFRP4 SERPINB2 SNAI2 PAPOLA HOXA11 GPC3 JAK2 WDR20 DPPA5 ASXL1 ITGB3 VCL TUBA1A KNDC1 KLF5 VEGFC ZNF84
TNFRSF1A TJP2 LAMB1 PKIB GJB2 SEL1L3 SELL KIR2DL1 JUP TFCP2L1 RPS6KA4 CCR5 HESX1 KLF2 GATA5 SLC25A6 GNRHR CNR1 OLFM1 EEF1A1 CREB1 TFEB SLCO4A1 LAIR2 GREM1
ECEL1 ARSH ERBB3 TRIML1 RLN2 DLK1 LILRP1 CTSD ZP1 CR1 CSN1S1 PSG6 ADM2 LLGL1 CDC42 AQP9 UBE2A SDHA KDM6B EHMT2 BCL2L13 WNT3 XIAP PINX1 RNF130
NUDCD2 BSG KLRK1 GPANK1 KIR3DL2 ASH1L RALY SRC MCM7 RXRA ARFRP1 CAD MMP12 CNTN5 RPL29 UBE3A SLC2A6 PTGFR MGAT4A HOXA1 ESAM TSPY3 TSPY10 MSN BOK
AGTR1 PSG11 RYBP MON1B FGF7 HLX H2AX EFNA1 ALX1 RHD GDF3 SELE TTLL5 MKRN3 MDM2 CALCA CAT FDX1 KDM3A PTH UCN3 EBAG9 PTGER4 CD200 UNC5B
MAP2K1 CAV1 HOXB6 KDM5B IGF2BP3 PRLR GBX2 ICAM2 PRTG CYP11A1 CALM2 CALM1 HSF1 MYL7 CHD1 HGF SLCO2B1 CEBPB MAP2K2 ERBB2 SLC5A1 PARP1 ARGFX UCN2 GDF15
RSL1D1 CBX3 DHX16 E2F7 CALCRL CXCL8 ID1 ISCU AANAT SLC16A3 HGFAC SLC16A2 RSAD2 DTX4 LDHB MAS1 CTSB PSTPIP2 LYVE1 AHR SERPINB1 CYP1A1 PDGFB GPX1 MSL2
FRY WDR74 APRT ABCC1 AGO2 GHR BICD1 POLG2 CALM3 MMP25 LGALS4 ARNT ATG4B B3GAT1 SIAE YBX2 VIM TNFSF10 DVL2 KITLG ACSL6 HOXD8 DECR1 IRF9 CXCR4
CD82 NDRG1 RPS4X WNT6 SLC46A1 MAGEB16 TRIM37 CEP83 SLPI WNT5A REL MIR93 TNC CLIC3 TCEAL4 ADA NHERF1 THY1 ZNF597 PIBF1 MECP2 MIF ABCC2 MYC F8
PSG2 SERPINA6 SMAD5 PCLAF DVL3 POLB PFDN1 MDFIC MMP10 BAK1 CASP9 SLC1A4 INSL3 PFKM CCN1 TCF12 CD36 G2E3 NARS2 KLF8 PORCN FZD1 VEZT CTCF SLC27A4
YY1 VDR HYAL2 SH3BP5 PLEKHH1 PROM1 IL1R2 CHD3 ROCK1P1 BMP7 CYP26A1 CDX1 CGB1 SLC2A2 FGFR4 TEAD3 PITX2 NT5E LTF CIBAR1 ARPC4 DNM2 HSPD1 AHCY ITGA2
WDR82 HSP90B1 CCL2 MAOA NPAT PCSK5 IRF2 KCNE5 TUBA1C EPAS1 FOLR1 RHCE KCNK10 FOXP3 MGAM TIMP4 CCN2 PRMT2 GCH1 CENPV GINS4 FGF3 CASP14 IGFBP5 TERF1
CUL1 NCOA6 POLG WNT7A SPIN1 PARG VIT TMSB10 CBX1 PLAT DES GATAD1 ASTL HERPUD1 SCARB2 GJC1 TEN1 CDKN1A MTA2 SLC2A9 PCID2 MRPS2 C1R MIR17 GJA5
MRPS7 HSPA8 CCR1 CDKN2A CD160 TSSC4 OSBPL6 RDX RANGAP1 KLK1 FOLH1 VWC2 TLR3 DEFB107B SLC7A3 WNT1 SLC22A9 E2F8 TTC34 ADD3 BECN1 ITGA8 CD209 CD79A DAG1
FABP4 ISG20 SUPV3L1 IHH SLC22A11 SULT2A1 PABPN1L TGFBR2 TGFBRAP1 SLC6A2 BMPR1A USP1 KPNB1 PTPN3 CDK19 TPT1 BCL2L2 HOXB1 CUBN SHROOM4 ROCK1 WNT2 ISG15 MYF6 KDM1B
L1TD1 PTCH1 CCND3 ATG4A CCNA2 RASGRF1 PRMT5 HSP90AA1 ITGA3 VAV1 FSTL3 MYOF FLT4 MAP3K4 LY6G6C SLC29A2 LYPD1 SCAMP4 DDX4 CNN3 ATP2B1 PRRG2 UBTF U2AF1 HLA-DRB1
SULT1E1 ZNF277 G6PC1 GSK3B LHX1 ADAMTS12 TIE1 REN SGPP1 PSG7 HINFP RXFP2 MDK AQP8 MAGT1 VHL PSMC3 TLE2 BMP8A NRF1 MME AMHR2 CRB3 AGMAT TYRO3
PTPRC MBD3 ETV4 STAT5A GFAP KDM1A SEM1 FGR CDC20 SLC38A4 PPP1R13B HSF2 FRS2 KCMF1 MAPKAPK5 CPM CHCHD2 LIG3 OVGP1 CRHBP EPHB4 NKIRAS1 TLE6 NR1H2 H2AC16
LIPG ACOD1 NASP PLXNB1 RFC2 NEDD8 AMFR TOX4 GPX4 ANGPTL4 FUT1 FOXN3 TRPV6 HOXD4 SLC38A6 HRAS GFPT1 TLR6 AR DIO3 IRF6 FSHR TRIM60 LAP3 RBM3
TGIF1 ITGA4 PDGFRA PHF7 NOTCH4 IQGAP1 KCNQ1 RAMP1 ISM1 CAPN6 FOXM1 HECTD1 ENG CYP24A1 TRIM4 AAMP RPSA INHBB INPP5B MCF2 PTPN11 PGRMC1 IFNA21 EMILIN1 CTSZ
UQCR10 EIF2S3 SIGLEC6 ROCK2 IL4 PRNP OSBPL5 PLAUR SPAG17 PRDX5 PAX6 TCF7L1 SDC4 RBMS1 HSPA5 SLC29A1 HAS1 TMEM11 VPS39 FIGLA NEUROD2 EFNB2 IL3 ME3 SIX3
DDX42 PDCD2 CXCL10 IFT25 TSLP LRRC15 CORIN SMARCA2 OLR1 RAC3 MGAT4B EDNRA MMP11 PRR15 FOSL1 CST3 RXRB RAC1 CLDN4 FKBP4 SPATC1 ACE2 ADCY2 CDK4 PPIB
VIP CXCL16 BTG4 PSG4 PDCD2L CUL4B HOXA9 SLCO1B1 IFNA17 SIRT1 ASB2 MAPKAPK2 SMR3B GYPC ZNF830 GJD4 WDFY1 FBLL1 PUM3 CCND1 CFC1 ATG9B HAND2 ADAM19 SALL1
PAK4 PROCR KIF11 PLIN1 MMP7 PSMA1 STK24 MPG ZFP36L1 GUSB DLL4 ALCAM NFE2L3 NCR1 FTHL17 RAG1 FOXB1 PRDX2 IFNGR1 ITGB8 JUND LPAR3 PAGE4 POU1F1 NEO1
FOLR2 F5 DDX3Y PRICKLE1 HOXC6 DYSF ATP7A SCARA5 ARID4B BHMT LGMN CCR3 RDH13 BCL2L10 LAPTM4A P4HB TBX4 PTEN STK40 SLC9A4 PTAFR PKM XPO5 GRB2 KCNK2
KAT5 PPM1A KLC2 KDM5D SDC1 CLDN6 COMMD1 VNN3P ZHX2 IGSF3 SLC52A2 VASH1 MMP28 INSL6 FGD1 STXBP6 IL2RG FANK1 A1CF LUZP6 IL1R1 DLX5 AURKB CX3CL1 FGFR3
RFPL1 PLA2G1B TLN1 ZNHIT2 BSPRY CSF3R PROKR2 MSTN FNIP2 TBX5 EPHA2 EGOT CCNE1 IQGAP2 CCNA1 HES3 PTN GPX3 CD274 AMH GSN CDCA8 KDM6A KLRC2 CCNH
SLC52A1 MARK2 IL15 SETD1A NFE2 YWHAZ ODC1 CYP2B6 LDHC MAP1LC3B FUT2 PTGIR MGAT5 PLK4 SLC2A14 ALDH1A3 ASPH IARS1 LRRN1 PSMD8 BPTF MTA3 TMED2 SLC23A2 FMN1
CDC42EP2 NR5A1 CDC123 TAF7 DLL1 COL21A1 KIF16B QRSL1 DAAM1 CNOT1 FOLR3 DENND2B DIDO1 CXADR FZD7 AHNAK CSHL1 RTCB DHRS3 CNOT3 FOXK2 PALLD KIF7 FRZB CXCL14
DSCR4 UBP1 PCDH8 CHURC1 GCOM1 CTBP1 FOXO6 SMAD3 MSC UNC5A ENOX1 WNT9A LHX3 AKAP12 FOXK1 MARK3 DTX1 LDLRAD4 MAFG SLC3A2 EBF4 ERAP1 FOXRED1 SCPEP1 TCEA1
PPME1 TLE3 SLC25A5 CREB3L1 IFITM3 NCOA3 FZD5 BEST2 COPS3 SLC19A1 TCL1B VPS52 IK ECSIT CRIP2 OVOL2 CNBP CRIM1 SPRY1 LGALS14 HS3ST5 FNIP1 KDM7A HHEX RRM2
ST3GAL2 TRERF1 NUP133 NR2F6 PREP ZIC3 MRC1 GATM DNASE1 EPHB3 RAB15 RAPGEF3 YWHAE PDLIM5 MTF2 MT-ATP8 SLC30A1 RALB HERC1 SLC6A4 OPHN1 KMT2B PCDH11Y UBA2 ERP44
CRLF1 NKX3-2 SYDE1 PCDH11X RALGDS ITGA7 CTBP2 MTSS1 FGF9 ASCL3 LGALS8 GKN1 SWAP70 NFIA MAPK9 CASP4 TBX2 M6PR MED13 POR POU2F1 KRT17 FLOT1 CER1 SF1
PPP1R13L B3GALT5 GDF11 VANGL2 MBD3L2 NCR3 SLC30A5 VASH2 SLC30A4 SLC29A3 GALNT2 SRP14 CUL4A CUZD1 ADA2 NDST2 NR6A1 AXIN1 TUBB4B COXFA4 EPOR COX7B MYOCD HMX3 HSD17B2
RBBP4 CHFR RHOB FOSL2 DYNC1LI1 DEPTOR CREM MAFF MMP21 SLC19A3 CREBBP SUDS3 UNCX NR5A2 SLC51A DCTD PCTP PAGE1 ZEB2 SLC40A1 RPN1 DBT NAP1L4 POLR1D ABCB5
KCNJ15 SMAD6 HNF1B PTTG1 NHLH1 SERPINA3 STAG3 ITGB6 TRIM28 IPMK SLC7A8 NFIB JAG2 ONECUT3 LHX6 NCR2 EFNA4 SULT2B1 LPL PAX3 RASGEF1B ITGA11 PAK6 TBX15 NR2C2
PXDN ABCB4 HOXB4 PIGB FOXG1 CDT1 OSM ELAPOR2 FGF17 FBXW2 POU3F1 GRN WLS SULT1C2 MESD ARF6 TRIM33 MEOX2 SLC11A2 DENR DKKL1 COL18A1 NANOS2 SPON2 MMP23B
CRB2 SMAD9 RPL4 AKR1C1 PAX2 DOCK1 ZNF85 NFIX FOXL1 AGT JUNB SCYL1 METRN FHL1 MXD1 THRB TEAD1 SMR3A PCGF2 SGPL1 MTBP ATP6V0B STOX2 KIF4A SRSF5
FZD10 TGIF2 FZD8 ARHGEF19 CCL26 TXNRD2 KLF6 WNT8A LOC102724852 LHX2 TFAP4 TBX20 GTF2B USP7 TEX11 SPATA7 BIK BRMS1 THRSP CYP51A1 SLC26A4 AHCTF1 PEBP1 PLS3 PFKFB3
BRMS1L HSD3B2 KDM8 ATF1 MTR IGSF5 CITED1 GCAT PDZK1 ZCCHC24 AKAP17A RFTN2 RARA SLC5A6 RBPJL LAMA5 LALBA ST6GALNAC2 CCNE2 PEX19 SIX4 CDC45 COX10 ABR TAGLN2
DLL3 LPIN3 REV3L GLIS2 HPS1 ADAMTS1 OPN3 BMPER BEST1 NHERF4 WEE1 BCL9L NOMO1 EDF1 P2RY6 BAIAP2 PEX1 CXCL6 YY2 SIX1 FOXO4 GSC MAP3K10 CPEB1 MYL2
YAF2 FLNB CCL24 HEPH SYNE2 PLK1 IGF2BP1 TBC1D10A RBM14 SNTG1 PRAMEF10 SLC19A2 DIO1 EGFL7 E2F6 POMT2 RHAG DRAM1 ITGB7 FOXF2 CCR4 PCDH18 CAMSAP2 CCL16 ANKRD37
SENP1 BHLHA15 COX6C TBCE DUSP23 MSL3 TAB1 FERMT2 KHDRBS1 MTNR1A THRA LIMK1 PBX1 SMAD7 EN2 LOXL2 TENM1 LCN8 S1PR1 NANOS3 KLC3 BCL9 FOXO3 SETD2 ATRX
RHOU THAP11 NFKB1 SLURP1 NF1 ZIC2 CEBPE DUSP5 RMDN3 FGF11 HIVEP1 TADA1 IFNAR1 DYNC1I2 ALAS2 ELAPOR1 MPEG1 HFE ASAP1 ACSL5 ACSM3 RARG AKT2 NDUFA13 MOSPD2
EBI3 POMT1 STRN3 SLC28A2 BEND3 WNT8B WASH7P MPL MMP24 ALKBH1 WASHC1 MYL6 IPO13 TEF NCF2 FOXR1 HMGB3 DHFR WASH6P STRBP PKIA PHYH ZNF699 CRCP DDX19B
RIPPLY3 RBM24 PRSS12 CP NSG2 FGF22 ANPEP SH3GL1 SLC23A1 FLOT2 PKD1L1 TRIM47 CTNND1 ZFYVE1 MRAS NDST1 RECQL5 KLF7 NR2F2 AKT3 SMO RSU1 SLC16A8 CALR GADD45B
FBLN5 RALA GSX1 IGFBP7 VGLL1 NCOA1 H1-5 AK6 SBDS ACVR2B SLC39A8 SLC25A1 FABP3 EPHA4 DMRTA2 TAF10 HIRA ZIC1 VSX1 INA WWTR1 NFIC ZKSCAN7 FEZF1 FGF14
VGLL4 NKD1 NKD2 UPF1 IMMT TJP3 FOXN2 PITPNB DMRT1 CXCR1 DIAPH2 ADORA2B EVX2 PBX4 ICAM5 SHC4 CEBPZ PFN1 RIPK4 DDC AGPAT2 CRYBA4 OSTM1 SPAG6 AFG2A
ILF3 MECR WDR48 NAT10 ESRRA FGF13 ZBTB4 RBM4 PINK1 SPTLC3 H1-2 RBMS2 KLF17 PKD1P6 SOX6 PRKCD CYTH1 ROBO4 RAB8A SOX10 LBX2 PSPC1 ALDH1A2 SLC16A1 OXR1
WEE2 SBK1 MIR146A GP1BA MARS1 SOS1 ZNF503 SFRP1 GNAI2 DSPP MIRLET7A3 KRT83 EEF1D ARHGEF11 GALNT1 H1-0 POU3F2 DDX20 NCF4 TRAC LZTS2 PRDX6 RGS19 KRT1 SMARCC1
SFRP5 BARHL2 BLVRA AKTIP PRDX1 OTOP1 NMI MMP16 FCGR3A SEPTIN5 TNFRSF9 SLC38A5 CIRBP SLC5A5 ADAM8 HECW1 PIK3C3 RLN1 FZD9 EIF4A3 MAPKAP1 MAX CPEB3 GSC2 FEZF2
RD3 PATZ1 KIF1A PXK STK3 HIPK1 EVX1 ADAMTS14 DNAJB6 RFX3 ETF1 SMURF1 DDAH2 ZNF185 PGM3 HES4 IL2RB HNRNPDL ARHGEF1 C1S ANLN KCTD15 LST1 H1-1 ESPL1
EXOSC10 PUM1 SLC24A1 NKX1-1 OR6B2 LMO1 CTNND2 MTHFR LIN7C TPK1 HNRNPC PALS1 PKD1 STK26 LEF1 NXN GPT2 PFDN4 SEMA6D BCL2L11 CARM1 PCSK2 PUM2 UNC5D FRAT2
HES2 H1-4 ENTPD5 YBX1 CTDSP2 NGDN MSI2 CSF2RB FCGR2C GTF3A VPS72 PARP2 NBL1 MFGE8 CXXC1 STK38 ZNF217 NRG4 WNT2B SNW1 NHERF2 SSR2 SLC39A4 CELF1 ARID3A
PYDC1 SULF1 NLRP4 MFN1 PRKN TLR1 PFKFB4 SATB2 CHEK1 ZFP36 KMO MAF IL16 PI3 CREB3L2 SRRM2 NOVA1 GPX2 FOXC1 SPTLC1 MYH2 COA8 PLCG1 ERP29 UHRF1
GRHL3 NTF4 SLC10A6 FZD2 OLIG3 KREMEN1 SUMO1 DEK ZEB1 KRT4 GBP2 ARID1A ITGB4 RFX5 THBS4 FRS3 TMPRSS13 FOXJ2 CYBB STPG1 DDAH1 SLC7A11 ZFTRAF1 SPTLC2 GAS7
SATB1 COIL SEC61A1 ARTN GTF2IRD1 DNAJC15 CLDN7 SLC28A1 GDF1 SLC1A1 XYLT2 H1-10 KRT16 KIR3DL3 FXR1 IGHV1-2 PXN PARD3 NOC3L EIF5 RPS27A PRC1 HMGN1 PPP1R11 PLCB1
SERBP1 ARHGEF9 ZNF215 PTBP1 EGLN3 GCNT4 HOXA4 OOSP1 CHKB LIM2 LMNA RPS4Y1 SLC6A14 PRP4K PLAC8 ASZ1 FES ZXDA PTGES2 TLK1 PTGER1 KCNK3 FOXN4 DCPS TLR10
PFKFB1 GPRC5A ARHGAP17 SLC39A6 SHC1 ABCB6 ALPK3 STAC SLC9A8 PTPMT1 PSMB3 ERG DKK3 SF3B3 HOXA3 PRM1 SLC15A4 TUBG1 UBB IL22RA1 PSMB5 ACSL4 SLC39A3 ARL8B NUDC
DYNC1I1 CSF2RA SCP2 STRN PPP1R16B GPC4 STK4 PCYT1B MYB GPT ERCC3 AGL ANAPC1 MAN1A1 RPL19 BNIP3 PIKFYVE ACKR5 DYNLL1 SLC22A3 GP2 MSMP MMP17 ATG16L1 NKX2-1
GLO1 RPS28 KDM5A BARD1 TNFRSF14 ADRA1B RANBP1 MAP4K5 SOD3 CDH3 ACAA2 SLC26A2 PRKD3 CLDN14 SCNN1A RAD50 GNB1L XAB2 TOB1 SLC5A11 TNFRSF17 IFNGR2 LATS1 NECTIN2 LGALS7B
SMARCE1 HEY1 OSCP1 MEPE TYR B4GALT5 NAA10 PYCARD CCL11 ADRA1A PAICS GADD45A CDCA4 CA14 CDH6 TUBB2A CSN2 SLC16A7 CDK7 VLDLR SFRP2 RCOR2 SLC13A1 SETD7 E2F3
LIPA PLS1 XYLT1 GPR83 MAPK8 GCNT1 C20orf144 H3C13 H3C14 H3C15 LPIN1 TIMM8B AMOTL1 SKIC2 MDH2 B4GALT6 WNT16 PCBP1 PSMB1 F11R SDC3 USP29 SLC7A6 SIAH2 CAMK2B
USP3 PRLH PSMD7 GCNT2 DHRS9 CNTLN SLC39A14 KRT84 MDH1 RTF1 PELO ERAP2 EYA2 BUB3 PAG1 DEFA5 SPG7 RBP2 SLC44A1 DEGS2 SPZ1 NIPBL SURF1 SNRNP27 GSPT1
TBC1D24 SCRIB TTN FUT7 UQCRFS1 MTMR3 HMGN2 L3MBTL1 AGPAT4 PARD6A HNRNPK INTS1 CYP17A1 IRS1 CDK9 ACD SLC7A7 IRAK2 CCNG2 TBPL1 MAPK11 BMP3 STX17 COX6B1 FOXI1
METTL3 PIWIL2 RAB13 C1QA RTKN CHST12 BUB1 UBE2Q2 HOXD3 GAB3 PPP1R8 TLE4 YAP1 RPTOR FOXA3 IMPDH2 METAP1 ATP6V0A2 ZFAT NRG3 GRID2 EVC GNRHR2 POLR3G GRK2
PSMA2 S1PR2 SF3A1 TRIM27 UBC TYRP1 MARCKSL1 PAFAH1B1 MEF2A GHSR SCD5 CA12 KIFC1 HABP2 SERPINB11 TUBB ACHE POU3F3 IFI27 USH2A TRAF4 MFN2 PFKFB2 LIF RIPK2
SLC7A9 EGFLAM AUH PCYT1A UPF3B CETN2 NOP56 BRCA1 NRG2 NTN1 RPL12 TAPBP PTMS FCGR2B BMP10 TLE5 GABRB3 NEUROD1 FKBP10 MT2A SAA4 TTC3 ABL2 IFNW1 PPIG
HDAC4 PDGFA RNF31 GJA4 MOB4 MAP3K20 CHRDL2 S100A6 PROM2 TSPAN1 SFN FANCB NUDT10 KMT2A KDM4D TACC3 SLC10A1 ALAS1 AURKC RAD51 KDM3B S100A10 KAZN EN1 SLC43A2
ASMT TNK1 XDH LGALS9 ATF7IP JMY PRKCZ BCKDHB INSL5 BCO1 NOD1 FGFBP1 MUC4 SDF4 VDAC3 HSFY1 HSFY2 MCM2 ANO1 CCL23 NGF TNP1 PLCH2 ADAR ST3GAL1
TTK KLRB1 DCTN1 ADRA2A RARB LMO2 CTR9 PDCD1 ABCE1 CYP1B1 POLRMT GLIS3 ATP5F1B INCENP XAF1 LRBA LLGL2 SKAP2 SRSF7 MCL1 PAFAH1B3 BZW1 SLC24A3 ADAMTS3 CASP5
HSD17B12 OGA ATF2 SULT1A3 PRICKLE2 ADAMTS4 MUC16 SLC35A2 MIF4GD RAPGEF4 PPM1K HTRA2 ZSCAN1 ROBO1 MAT2B STX10 RAD51D TPM1 CADM1 ITGB2 NAP1L5 MYCN RPS18P12 TFR2 GPC1
HS3ST3B1 PMCH FAT2 RELB RPS18 LPAR6 NAA50 CXCR3 ABCG1 DFFB HAS3 CYBA PPP3R1 LIN28B KIF17 ZBTB7B RPL21 SPART DSG1 IFIH1 TXNRD1 AFF2 ECI1 TNKS IL6ST
NEXN DDX47 ANXA6 BMAL1 PAOX NR1H3 SYCP2 HTN3 MYEF2 MMP13 CDKN1B ANKRD17 OSR1 TGFBR3 ADAM22 STRA8 GNPTG ELAVL4 PARK7 UTS2 COX7A2 RIC8B ATG9A HSPA2 SP110
FOXF1 BDNF CD83 TNFSF13 ILK PNCK CLDN1 MTNR1B ELANE MKLN1 GHRHR NOP10 DDHD2 HOXB3 B3GAT3 KLF1 GZMB RETN VEGFB NLRP9 DLX6 ACR SKP1 CDC25A CA4
CARD17P GAS6 HES6 UGCG SMURF2 FOXA1 FBXO43 HADHB HMGA1 KRT81 UNC5C HLA-DRB4 EGR1 RPS6KB1 GADD45GIP1 C4A NMUR2 NFYA HLA-DRB5 MIER1 HORMAD1 USP36 MFF LDB1 SLC17A5
HSPB1 BCCIP TK1 GC KLHL2 ANGPTL6 PPIC GRIP1 CLU LDHAL6A CREBZF CNOT2 SEPSECS IL12B TBK1 TRIM46 EIF4G1 CASP2 SLC14A2 CD8A IGFBP4 SLC6A19 MKNK1 EMP2 OSGEP
CCL4 SLC6A7 DKK2 SLCO1B3 TNFRSF1B MIR203A GTF2I SLC2A11 S100A8 BRINP3 MYH9 SAMSN1 MYH6 CXCR6 CPD GSK3A COL13A1 NKG7 NFATC1 MAP2K3 TBR1 LRRTM3
